# PD226288

Organism: Homo sapiens
Source: Probes & Drugs

Targets (7):
- FBXO3 (F-box protein 3): biochemical pActivity 4.65
- GAA (alpha glucosidase): biochemical pActivity 4.7
- HTT (huntingtin): biochemical pActivity 4.8
- KDM4E (lysine demethylase 4E): biochemical pActivity 4.85
- LMNA (lamin A/C): biochemical pActivity 4.45
- MAPT (microtubule associated protein tau): biochemical pActivity 4.53
- RORC (RAR related orphan receptor C): biochemical pActivity 4.8
